Organism: Canis lupus familiaris
Source: Gene Ontology annotations
Aspect: biological process
Evidence codes: IBA biological aspect of ancestor; IEA electronic annotation; ISS sequence or structural similarity

Genes annotated directly (7):
- MYH9 (myosin heavy chain 9): involved in, IEA; ISS
- RAB11FIP2 (RAB11 family interacting protein 2): involved in, IBA; IEA
- SYNGR1 (synaptogyrin 1): involved in, IBA
- SYNGR2 (synaptogyrin 2): involved in, IBA
- SYNGR3 (synaptogyrin 3): involved in, IBA; IEA
- SYNGR4 (synaptogyrin 4): involved in, IBA
- TMEM79 (transmembrane protein 79): involved in, IBA; IEA

Genes annotated directly: involved in, IEA (9):
CRHBP RAB10 RAB11FIP1 RAB11FIP5 RAB26 RAB31 RAB3A STEAP2 TMED10

Further genes annotated to more specific terms (69):
A0A8I3N425, A0A8I3NAH0, A0A8I3RTL1, ANXA3, ARL8B, CADPS, CADPS2, CCL3, CLEC19A, CORO1A, CPLX1, CPLX2, CPLX3, CPLX4, DOC2B, EQTN, FCER1G, GNAI1, GNAQ, GPR15LG, GRP, KIT, LOC489080, NAPA, NR4A3,
OTOF, PLEK, PPFIA3, RAB44, RIMS1, RIMS2, RIMS3, RIMS4, RPH3A, SCN11A, SDF4, SLC18A2, SNAP23, SNAP25, SNAP29, SNAP47, SNAPIN, SNCA, STX11, STX19, STX1B, STX2, STXBP2, STXBP3, SV2A,
SYK, SYN2, SYT1, SYT10, SYT11, SYT12, SYT13, SYT2, SYT3, SYT4, SYT5, SYT6, SYT7, SYT8, TSPAN18, UNC13A, UNC13B, UNC13C, ZP4

GO term: regulated exocytosis
A process of exocytosis in which soluble proteins and other substances are initially stored in secretory vesicles for later release. It is found mainly in cells that are specialized for secreting products such as hormones, neurotransmitters, or digestive enzymes rapidly on demand.
Identifier: GO:0045055
Synonyms: regulated secretory pathway
Parent terms: is a exocytosis
Child terms with annotated genes: platelet degranulation (3); synaptic vesicle exocytosis (43); calcium-ion regulated exocytosis (36); leukocyte degranulation (16)
